# autosomal recessive limb-girdle muscular dystrophy type 2L

Organism: Mus musculus
Source: Alliance of Genome Resources disease annotations
Evidence codes: IEA electronic annotation; TAS traceable author statement

An autosomal recessive limb-girdle muscular dystrophy that has material basis in homozygous or compound heterozygous mutation in the ANO5 gene on chromosome 11p14.

Associated genes (2):
- Fktn (fukutin): implicated via orthology, IEA based on FKTN (Hsa)
- Ano5 (anoctamin 5): implicated, TAS (Ano5<tm1Lrk>) PMID:26911675 | implicated via orthology, IEA based on ANO5 (Hsa)

Identifier: DOID:0110284
Synonyms: anoctaminopathy; LGMD2L; limb-girdle muscular dystrophy type 2L
Parent terms: is a autosomal recessive limb-girdle muscular dystrophy
